# adult ellipsoid body ring neuron R4

Organism: Drosophila melanogaster
Source: FlyBase phenotype annotations (phenotypic class, or the anatomical structure affected)

R-neuron that arborizes only in the outer central domain of the ellipsoid body (Renn et al., 1999; Omoto et al., 2018). Arborizing branches enter the ellipsoid body from the periphery and extend inwards, centripetally (Hanesch et al., 1989; Omoto et al., 2018).

Genes whose perturbation gives this phenotype (2):
- SLC5A11 (Sodium/solute co-transporter-like 5A11): SLC5A11<EY21708> (nutrition conditional) PMID:27397890
- Ten-a (Tenascin accessory): Ten-a<cbd-KS96> PMID:10512977

Identifier: FBbt:00003653
Synonyms: ebR4; ER4; R4 neuron
Parent terms: is a adult ellipsoid body R-neuron
